ZNF823 (zinc finger protein 823)
Homo sapiens, ChEA3 tissue library, all tissues

Content: genes co-expressed with the factor in samples of this tissue

Co-expressed genes (300):
RP11-258C19.4, KNCN, CYP4F23P, RP11-29H23.7, DAB1, CEACAM4, CH17-140K24.8, CTTN, RP11-280O24.3, AL049758.2, RNF139, SCGB2A2, RP11-488L18.6, MTERF3, RP11-393I2.2, SCGB1D2, PSMB3, SNX6P1, GGT2P, FAM234B, KRTAP5-1, NOL4L, SAR1A, P2RY14, RPGRIP1L,
ANKRD10, BAG4, ZDHHC15, GAPDHP66, TMEM161BP1, CRKL, FAM110B, RPL7P29, TMLHE, ZNF549, SLC39A11, MRPL45, BTN2A3P, RP11-184J23.2, RP13-1056D16.2, RP11-739N20.3, BCL11A, MGP, RP11-521C10.1, TASL, AFTPH, RP11-488L18.3, ARMH4, SBNO1, RP13-228J13.5,
PSMC1P10, AC243734.1, RPL6P8, ATG12P2, TRMT61B, ELMO2P1, NFIB, CDKL4, RP1-27O5.3, ZNF18, TMPRSS11GP, SLC15A2, LARP4B, SLC25A14, NBEA, CHP1, ZNF586, PCDHB18P, NF1, KDM5B, TMEM41B, ZKSCAN4, GPN3, TMPRSS11CP, ULBP1,
OLA1P1, RP11-173M1.5, RBSN, ZFP1, RP11-453N18.1, PSMD10, DCAF13P3, NIPSNAP3B, ZNF709, GTF2IP5, SOX5, CDH7, CSNK1A1, ZNF300, TFAP2C, INO80D, HIRIP3, CWC25, RPL23, DONSON, LSM12, EIF2S3, CNOT9, BARD1, TMEM209,
FANCG, SLC25A24P2, SHISA2, GUCY1B2, DNAJA2, ZNF44, DCAF13P1, UBXN7, NAE1, ZWILCH, CYP4Z2P, CFAP20, RP3-468K18.7, CRK, CASP2, HSPA8P15, RP11-662B19.1, ZNF135, RP3-415N12.1, PER2, KRT8P2, ZNF468, RFPL3S, SPATA31H1, PGM3,
C9orf72, CLHC1, TAS2R64P, RAP2C, TRBVB, PEX3, MORF4L2, GPBP1, EFCAB3, RP1-179N16.3, BRPF1, TOR1AIP2, EMC4, RBM6, TCEAL1, NUDT19, FRG1DP, AC083899.3, SGPL1, THRAP3, FRG1EP, ZNF124, RP11-409K15.1, C1orf56, LRP12,
LINC00265-2P, NSUN7, OSTC, SLC24A2, MKRN2OS, CNTNAP2, CREB5, GAN, AC018892.9, SENP1, MGST2, TRA2A, CENPVL1, RP11-141O19.1, ARID2, PIGC, CIAPIN1, CTC-250P20.2, RP11-708L7.7, FASTKD3, PPP1R14C, ARMCX4, CHMP1B2P, SLC12A2, MYO5C,
ATPSCKMT, ADNP, BCRP2, NIP7, ADH5P2, MTFR2, RP11-490K7.4, SLC25A5, ALKBH1, CHIA, BRCA1, PDCD4, KIFAP3, PSMB5, RIOK2, LDHAP4, ATAT1, MGST1, MIEN1, NBPF15, PTBP2, NAA15, C6orf62, SPAG16, NECTIN4,
SERINC5, RP11-346M5.1, BRD3, MINDY3, EIF4E, RBBP4, AL645728.1, RPL29P14, ZNF98, NUP160, KALRN, PSMD11, PSMA6, ETFRF1, RP11-467L13.5, SET, PRDX3, ENO1P3, BET1, HNRNPH1, LCOR, SNX27, AGR3, KIF16B, LYSMD1,
VTA1, RBM7, AC069257.6, CLECL1, RTL8A, BZW1, RINT1, TRAPPC11, ZNF544, EIF4A1P7, SNRNP25, NUP43, RP11-315D16.2, SENP5, HELQ, MTR, ZNF880, RABGEF1, CSTF1, IQCF1, RSL24D1P1, CCDC126, SRP9, SLC35F2, OXSM,
PIAS1, PHACTR2, CTSO, PTPDC1, MSH2, MAPK6, RP11-454F8.2, DCUN1D1, TMEM33, TMEM210, GXYLT1, TIPE2, LINGO2, ILF2, SKIL, TBL1XR1, RC3H1, CHEK1, GRB14, CACUL1, RP11-687F6.4, TOM1L1, PPP2R3A, MED6, RP5-1063M23.3,
NBPF5P, ORC3, NXNL2, RAD51C, EAF1, DDX28, EXOC2, IFT52, RANBP17, GGTLC3, KDM4C, RBBP5, SCCPDH, PSMA6P2, RP11-369G6.2, DNTTIP2, RP11-51F16.9, BNIP3P41, HMGN1P28, WNT3, RBM48, BTBD10, PLEKHH2, H4C15, CH17-60O17.11
